Organism: Homo sapiens
Source: MSigDB 2026.2.Hs, GO biological process

Members (6):
- IMPA1 (inositol monophosphatase 1)
- IMPA2 (inositol monophosphatase 2)
- ISYNA1 (inositol-3-phosphate synthase 1)
- MIOX (myo-inositol oxygenase)
- PPIP5K1 (diphosphoinositol pentakisphosphate kinase 1)
- PPIP5K2 (diphosphoinositol pentakisphosphate kinase 2)

Gene list: GOBP_INOSITOL_METABOLIC_PROCESS
inositol metabolic process
Exact source: GO:0006020
